Organism: Homo sapiens
Source: Rat Genome Database disease ontology annotations
Evidence codes: IAGP association of genotype and phenotype

Genes annotated directly (1):
- DYSF (dysferlin): IAGP from ClinVar PMID:10766988; IAGP from ClinVar PMID:11198284; IAGP from ClinVar PMID:12767493; 16 more

Disease: Dysferlinopathy
Identifier: DOID:9004518
Parent terms: is a limb-girdle muscular dystrophy
